Organism: Mus musculus
Source: MSigDB 2026.2.Mm, Mammalian Phenotype Ontology

Members (5):
- Micu2 (mitochondrial calcium uptake 2)
- Hspb6 (heat shock protein family B (small) member 6)
- Arhgap18 (Rho GTPase activating protein 18)
- Klf15 (Kruppel-like transcription factor 15)
- Nos3 (nitric oxide synthase 3, endothelial cell)

Set: MP_INCREASED_SUSCEPTIBILITY_TO_INDUCED_ANEURYSM_FORMATION
increased frequency, rate or severity of aneurysm formation following experimental induction of heart or vessel wall weakening by chemical and/or physical means
Exact source: MP:0031274
